Gene list: planar
Organism: Homo sapiens
Source: Harmonizome dataset GeneRIF Biological Term Annotations
Set type: biological term
Association: gene-biological term associations from literature-supported statements describing functions of genes
Measurement: association by literature curation

Genes (17):
- CAPN2 (calpain 2)
- CELSR1 (cadherin EGF LAG seven-pass G-type receptor 1)
- CSTB (cystatin B)
- CYP2A6 (cytochrome P450 family 2 subfamily A member 6)
- DACT1 (dishevelled binding antagonist of beta catenin 1)
- LRP6 (LDL receptor related protein 6)
- NET1 (neuroepithelial cell transforming 1)
- NPHS1 (NPHS1 adhesion molecule, nephrin)
- PTK2 (protein tyrosine kinase 2)
- PTK7 (protein tyrosine kinase 7 (inactive))
- SCRIB (scribble planar cell polarity protein)
- SNCA (synuclein alpha)
- SYT7 (synaptotagmin 7)
- TMEM67 (transmembrane protein 67)
- UCP1 (uncoupling protein 1)
- UCP2 (uncoupling protein 2)
- VANGL2 (VANGL planar cell polarity protein 2)
